# periventricular stratum of r2Co

Organism: Mus musculus (genes given as human orthologs)
Source: Harmonizome dataset Allen Brain Atlas Adult Mouse Brain Tissue Gene Expression Profiles
Set type: tissue
Association: gene-tissue associations by differential expression of gene across tissues
Measurement: gene expression by in situ hybridization

High expression (1088):
GLIPR1L2, COX4I2, CCDC63, BZW2, TMEM186, GSX1, CNTFR, LPXN, SAXO2, CD300C, WDR36, ADCK2, ANXA9, CYSRT1, SYCE3, LRRC8A, CHCT1, MPP7, CCDC85A, OR52D1, TDRD9, PCGF1, GRIN2C, MALT1, STMN2,
OOEP, CUL5, C14orf93, NRM, EFNB1, SMC1B, TBX10, ANKS1A, ING3, SCYL1, SREBF1, GRK2, TFAP2A, ARMC7, ZUP1, ADGRF2P, C5orf52, GAS2L3, ZKSCAN3, VEGFC, KAT2B, RPAP2, PCF11, EHD4, C12orf42,
LPAR4, CD28, COX6B2, CWC22, CCDC117, C8B, ERCC6L, TEAD1, E2F7, DHX29, PHF3, NPC2, IFT70A, GNA14, PCDHGB7, KYNU, HMCES, SERPINB9, PRR15, ESAM, BPIFA2, TMC8, SUV39H2, CKM, SFI1,
ZC3H4, HOXB9, FBXW8, ANKIB1, TMEM98, CASS4, WDSUB1, SGMS2, TRPT1, OTOG, ARHGEF19, APEX2, BRD10, RAI2, SOS2, P4HA2, PPM1B, TNMD, GCKR, ADGRG4, DAB1, MORC1, RFX2, GNAT3, LIF,
CCNI, ZNF780A, CA7, SYNRG, SAP130, CD164, ACKR5, SDHAF3, TRARG1, ME3, TMEM245, ZNF175, AADACL4, CYP2F1, TRIM3, MATN3, DQX1, ST7, GLDN, MRPL1, TXLNA, SPATC1, BHLHA9, SCRIB, IL1A,
ADAMTS20, SCYL3, PBXIP1, SIRT5, SUSD6, DNAJC1, OR51S1, COX7A1, SCNN1B, CD200R1L, URB1, HINFP, CPXCR1, LRRC10B, F13A1, OIT3, ACTR6, TCAIM, KCNE2, MRPL55, PCCB, KRT28, CCPG1, NOL8, SLC36A3,
IGFBP2, TMEM95, ZFP36L1, CLEC16A, DVL3, SHPRH, NMNAT2, MYOM2, METTL23, INIP, MMP14, LAPTM4A, EZR, GARIN5A, SLC39A12, RBMX, ARRB1, LSM11, DAZ2, TRPV4, PITPNM1, PAG1, RTEL1, TMEM91, CHST14,
LRRC14, SLC22A14, NKAPL, PLK5, DNM1, PTH1R, HOXD8, PPP1R3D, NUP210, CIMIP5, NDP, RPGRIP1, NRROS, AP5S1, ITGA6, C15orf61, TERT, EPHX1, ECRG4, FZD4, EBAG9, OLFML1, RASA4, EMX2, PKD2L1,
GJC3, SVEP1, LKAAEAR1, MS4A2, HES2, GPR176, ITGB8, NAALAD2, CFAP263, UNC119B, SRGAP2, KCNJ10, PLAG1, GUSB, RASGRP4, MEX3A, RAPGEF3, POLD4, COL27A1, ZNF638, MCUR1, ADA, ATAD2B, FMN1, ZNF717,
IL6, GPRC5C, C1RL, VEGFA, TNFSF12, ANKRD60, KRT4, CDYL, FBLN5, INCENP, OTUD7B, SNAI1, SOBP, ATXN7L1, DTX2, NCOA1, TRIML1, CASZ1, NOTCH2, PABIR1, NUDT21, ADGRA2, NWD1, TWIST1, TCN2,
POU2F3, ESM1, MRGPRX3, SKA1, PARD3, TUSC1, PRXL2C, CUL2, GLS2, USP28, TNR, ADORA2B, MS4A3, NUP107, MYBPC1, TRAF2, C19orf67, DDAH2, ETV2, ZIC2, TRIO, SH2B1, SLC7A10, FOXJ1, MAFB,
PRMT3, TSPO, TMC7, IL17RD, ARHGEF12, MRPL17, MED12, TRMT9B, PPP1R10, BANF1, CAPRIN1, EIF1AX, KCNK18, HR, HEATR5B, PDX1, COMMD7, F5, ARMH3, NBR1, ARHGAP33, RTL4, ZNF687, DAB2IP, CCDC14,
SYNDIG1L, EOGT, BHLHE23, CCR5, EPM2A, ADGRF3, CHGB, ABCA4, ALS2CL, CCL20, NRXN1, SLC16A2, NAF1, TSPAN33, PLEKHG6, OR51B6, OCLN, YAE1, NPHP4, DCUN1D1, LYSMD3, MOK, FAF1, ZBTB7A, LCP1,
OGFRL1, PTH, BLNK, SLC25A19, CD82, TEX13A, ICMT, MELTF, CIRSR, NAGPA, MREG, SYPL1, EOMES, LSAMP, KIRREL3, CFAP65, UBE2D2, NCKAP5, GEN1, LPP, RPUSD4, TEDC2, TMEM154, ASB2, PRLR,
LY6G6C, OXSM, BRPF1, HIC1, IMPA1, CXCR5, ACSM2A, SLC35E4, SSC4D, PAX2, TKFC, TMEM177, SIL1, GML, FADS6, TMEM190, ZBTB26, MCRS1, RDH5, FZD9, NMNAT1, CEP295NL, ENPP2, XKR5, USP35,
U2SURP, TP53INP2, ZCCHC4, ASTN2, NOBOX, MEI1, FAM219B, C16orf90, INPP5B, ATP1B2, COL4A4, GRID2, TAX1BP3, TSEN54, RAD51D, CFAP91, ETFRF1, FKBP7, BCL6, AP5B1, FOS, OCA2, SIK2, TIFA, SPOP,
WNT3, CTNNA1, A4GNT, ARMH1, CLMP, ISX, SHCBP1L, XCL1, NTN4, GJA1, RNF207, WNT11, FILIP1L, UNC13D, HP, CCDC157, TIMM29, LDAF1, C1orf162, NUP153, TMEM204, NFE2, GOSR1, NDUFS3, TMEM69,
CCDC171, PEX10, SOAT1, CAT, TEX46, NRN1L, MGAT4A, FAM234A, HSD17B12, PLA2G2E, GGACT, LEPR, PAX9, KLB, CDH3, ZSWIM7, DLX5, PTAR1, SMAD7, ELAVL3, BBS9, C12orf60, TNFRSF13B, MKI67, SACK1H,
STAT6, PCDHGB6, CDC37, MIF4GD, NELL1, ATXN2, BDKRB1, NFIC, SASH1, COL5A3, CADM3, SELENON, TOR3A, DUSP5, TMEM120A, QRFP, LNX2, GSTM5, TSSK3, BNIP5, PRCC, RBP1, NSUN5, ADAMTSL2, RANBP10,
SOWAHB, SSPOP, ZNF521, DUSP13B, SLC2A10, PDCL, MFRP, MPP3, F2RL3, MAX, MRC2, MRS2, ALKBH4, NREP, IFNE, TMEM232, GP6, SLCO4A1, BAZ1B, FGF20, GID8, DIPK1C, PCNX4, C2orf42, SMPDL3A,
HNRNPH2, BAX, DENND10, CDC42BPA, TRNAU1AP, USH2A, PRELID2, MYOF, GPR119, RARRES2, CLDN2, IGF2BP2, MAGEB1, DPF3, USP54, LRRC1, ZNF488, SDF2, GLB1, FAM217A, FOXP3, PGPEP1, ZDHHC23, SP110, SEPHS2,
VAX2, ETNK2, CHD7, DHDH, KRT23, SEC11C, SALL2, TMEM120B, PCOLCE, CTSC, CLEC6A, MAD2L2, WDR76, C11orf97, LRP2BP, CRACR2A, LURAP1, STX1B, ING5, LIM2, ANAPC11, CAPSL, EDN1, DTX1, COL8A2,
DELE1, MMP24, TTC21A, VPS33A, INHBB, NOL10, PSPC1, IFFO1, EPN3, CST9L, ABHD16B, SARM1, LYRM9, RADIL, GNPNAT1, VARS2, MTHFD1L, H1-0, DIDO1, PLA2G10, GNG5, ICOS, SKI, LCORL, HOMER3,
RBM20, OLIG2, SFXN4, CHRNA9, WFDC2, TBC1D4, CRTAP, LOC100507656, ZNF474, TAS2R39, RGL3, WNK2, FADS3, LPAR2, LRRC39, ST3GAL2, RUSC2, MDGA1, ARHGEF37, GARIN1B, LGALS3, C8orf82, NME6, MNMIP1, TBC1D22B,
PSME2, TREML2, VSIG4, CCT8L2, NAAA, DOCK9, MIOS, IL6ST, SEMA3B, CTBS, TRIM17, OR11L1, FGD3, ARIH2, TMEM72, FOXI1, BCAR3, ZNF790, TTLL3, XKR8, ANKDD1B, ACADVL, C5orf15, SSUH2, TMEM26,
CHN2, ZIC1, SLC22A4, CFAP57, PRPF38B, FNBP1, FAM107A, BUB1, PRAM1, PLEKHG3, MYOD1, FBXO40, EIF2AK4, NPHS2, CDH15, AQP5, ZBTB46, BTG1, DYNLRB2, SPARC, NKAIN4, FRMPD1, EMC7, NALF1, SYNDIG1,
NIFK, HIGD1B, BOC, TBC1D7, SFXN5, AKT2, TAS2R41, CEP76, XYLB, RIBC1, TRAM1, ZFP69, ECM2, ANKAR, PRKCD, POMGNT2, CCNT2, CGNL1, SYNE1, MED23, TIGD5, SPRY1, ADAM2, UNC80, PLCH1,
ZNF658, SLC46A1, GNG13, POU2F1, PLA2G7, IL24, INSM1, ASPH, ST8SIA2, GRXCR2, CARD9, CDK19, SLC6A17, SLC2A5, P2RY13, ADGRA3, LAG3, KCNC1, VASN, UFM1, JPT2, STK17B, CD9, SNRNP40, CORIN,
CXorf65, TSSC4, CHD8, LIAT1, REC8, ANKRD40, KCNK10, UBN2, CCDC126, CARD6, AMOTL2, SLC25A31, FBXL13, SLC15A3, RAD23A, FERMT1, TSNAXIP1, SLC25A20, PIM1, GOLIM4, CASQ2, GOLGA1, ATP2A3, CYP4F12, ZNF354C,
DAAM1, ANXA5, MORN5, IGFBP7, TAX1BP1, B3GNT7, SON, TNS4, C10orf62, FADS1, KLHL3, F11R, NUDT7, ATP4A, PRELP, SMOX, LOC100130301, CFAP126, PALM2AKAP2, MTHFR, PCDHGA8, MUC6, C1orf115, ORC2, DGKK,
ACE, XCR1, MYADM, CCDC54, SLC71A2, ELOVL5, IQSEC3, JHY, EXOC3L2, PCGF5, SNRK, SCUBE3, CHRNB2, SOS1, TTC12, LOC152586, ATP7A, NAV2, UBL3, PITRM1, PRPF4, RDH11, TTC24, NEUROD1, ADAM11,
ELK3, PLA2G2F, HSPA5, C1QTNF5, CXXC5, CBLN3, OSMR, RNH1, KIF23, RASSF8, RPS6KA1, CNN3, FLT3, STYK1, MPHOSPH10, C1orf21, OSGIN1, SMC3, FKBP14, MCM8, ZHX2, MAPK15, MYO7A, STXBP5L, TMEM212,
SF3B5, IL25, ARNT, GIT2, FOXD3, ACOX2, ZDHHC18, MTCH2, FAM117A, GJA5, FAM184A, PEAR1, BARHL2, MSANTD4, TTLL5, TRPM3, DMC1, CCR8, ARL3, HHEX, SIPA1L3, NUDT9, COCH, F9, ETNPPL,
PHLDB2, RGSL1, PAICS, TJP2, PPP2R1B, PCP2, DNM3, LSMEM1, TRPC3, RHOC, NAT2, KRT6B, SNX5, AK7, PVALB, ANKRD16, EDAR, FOXH1, PROM2, PSD2, FAM20C, ST8SIA1, CPAP, PTGIR, BOLA1,
THSD7A, PALM, CACNA1S, TBC1D2B, CA9, DCST1, DHRS7, EVA1C, TOB1, IGLON5, ST6GALNAC4, ENTPD2, SAMD8, HNRNPA2B1, LALBA, EDF1, OSM, ANGPTL2, SAMD14, KYAT3, LMAN2, MLLT1, COIL, NME8, TAS2R42,
ETV1, LEMD2, MTUS1, ANKUB1, VWA3B, SAXO4, KCNK7, MESP2, MGAT3, TRPC7, IL2RB, COL9A3, KCNJ9, RNASE6, TAS2R14, ZNF605, DPCD, SYNE2, RBBP4, H1-6, MR1, PLA2G5, PCED1A, P2RX3, SSR4,
ECE1, RSBN1, DGKZ, SLC9A5, RHPN2, NEMP1, PRSS33, HIPK1, PHF21B, FLT1, INPP1, EBNA1BP2, ADAMTS8, H1-8, FKBP9, MICALL1, CCR3, CDK6, LRRC32, SPTB, TIMP3, JMJD8, ADARB1, PPP1R17, FAM107B,
AQP4, PMM2, CDC42EP1, SLC9A3, COL13A1, TMEM145, SRM, H4C16, APPL2, RNASE1, DNAJC19, CHERP, NELFE, DNAH12, PRPS2, SLC2A1, LCAT, PAGR1, FAM78B, PGAP6, AMELY, SSTR3, KNDC1, TTC16, ZDHHC6,
ZNF473, CLDN1, SLC12A2, MAPKAPK2, IL17F, ETS1, TMEM108, BMPR1A, RAD21, RHOG, HEPH, PDE5A, GPR63, URB2, EXPH5, ODAD4, PPFIBP1, CFLAR, VWC2, CDK16, FBXL21P, ARHGAP25, RHOD, SSH2, SLC16A1,
HOPX, KLC3, DDX60, WDR54, KPTN, TEX261, KLHL41, ZER1, RNASEH2C, SYVN1, DUSP29, GRIA4, UBXN7, NHERF2, IGFBP5, LGMN, MTCL1, TAF1C, ACER2, LRRK1, OR1N2, EPPK1, CCDC60, RPAIN, TPCN1,
HEMK1, PADI1, CDH17, OTUD6B, PPARG, ADAMTS4, SNX8, LDHC, CORO2B, PTPRB, LY6G5C, HOXC5, PDP2, GPR33, PROK2, ADAMTSL5, CASP16P, BCAN, FAM120A, RCAN3, DCTD, POMC, SPAG1, PLLP, INPP4A,
RELN, MIA2, UBXN10, MEDAG, SLC10A6, FH, ELMO3, ZCCHC8, SLC25A30, POLR3C, MTUS2, RBM8A, MARCHF8, SERTAD1, CEMIP, ACADS, MTRR, LRRD1, HMGCS2, STAC, RFC2, KANSL3, HDAC1, TAT, PAXBP1,
PRR32, TIMP4, CAB39L, ADGRG3, ABL1, C1orf116, WHRN, ALPK2, POU3F4, GJA8, PNPLA3, FSHR, KRT18, PTBP3, ZNF322, PDLIM4, SCAMP4, CDK5RAP2, STAP2, COX20, CBLL1, CNST, C9orf78, KCNJ12, FXYD1,
DRC5, PHF10, TAS2R4, AMER3, ELOVL4, KLF3, FBXW10, WASHC1, RSPO4, ARL11, KIF16B, CCDC175, COL4A6

Low expression (511):
DCX, TNFRSF13C, NPHP1, PODNL1, LAMA4, PILRA, CCR6, SLC7A6OS, GNG4, HDGFL2, OLFM2, PRSS45P, GPA33, LZTS3, HTATIP2, GNGT1, USP27X, GABRQ, YJU2, TFAP2C, VCPKMT, RTKN2, CPNE1, USP21, PRKCH,
ZNF2, C1QB, GOLGA5, CCNC, GGCX, CEACAM20, EDN2, SULT2B1, SSBP4, ISYNA1, OR52B2, ATG9B, DLX4, SRR, HELT, STARD3NL, PRMT1, SUSD2, RDH16, SPATS2L, TYW3, LSM1, IL17D, SMARCA4, RAB40B,
GABRA2, DNAAF5, C1orf210, BCR, SALL1, SOX12, FAM81B, GMPR, SACK1F, CD80, KLHL14, EIF1AD, NR5A1, AK2, FFAR3, C1GALT1C1, VEZF1, SPCS2, MECP2, SLC30A1, POLA1, DCP1B, ANKRD49, CLSPN, MAP3K10,
ENTPD8, SDF4, RTL1, GJB3, CD46, SLC7A1, BRD3, AGO2, SACK1B, NFRKB, DMWD, PNLIP, RBM22, STX6, ALDH3B1, UBALD1, TMEM50A, OBI1, GATA1, SIRT1, ZNF286A, EFCC1, GPALPP1, SAG, SPACA7,
DHX57, LRRC72, RHBDD2, CHFR, GPX5, KBTBD4, RNF183, PTPRG, MED11, OAT, SREK1, CDK15, FREM2, PKMYT1, NTSR2, SCN2A, RABIF, MRTFA, SYF2, SNCAIP, C9orf43, TXNDC17, FBXW11, CIDEA, SH3YL1,
SMARCA5, MYH13, CNN2, CPVL, PTGS2, TWNK, PSD, AMHR2, CNTNAP4, B4GALNT2, HDGFL3, SPPL3, KPNB1, CENPM, FNDC9, FAM228A, FIS1, SLC24A3, CLCN1, NFKB2, NLRP9, NDC1, AFF4, TFE3, PITX1,
RNF111, PKD1L1, VPS11, PTP4A1, AVPR2, MTTP, PGAM5, MAP7D3, FBXO10, ARL16, MID2, SERPINA12, LIMCH1, ESR1, TTC7A, SLPI, PLEKHA3, SEC61B, FBXW2, PNRC1, FCRL5, ADAMTS19, PCNP, RAB3GAP1, RASGRP2,
GPAT4, FUBP3, HERC4, LY9, RGS2, GPR107, JPT1, DUT, ZNF628, ARPC1A, MCUB, GPS1, TCF3, SLC25A29, GPD2, SPINT4, FZD10, CST7, NME5, EGLN3, ALX3, CREG2, VAPA, PRRC2B, NGB,
PPP1CB, MMP27, FBXO25, CNGB3, UBE2Q2, ZNF483, OR1Q1, ZNF569, GPR55, PYY, SHISA9, MRGPRE, PHEX, TAC3, MRM2, RBM18, SNRPA1, GBX1, VAMP5, DHX9, CHSY3, LIMS2, NENF, ZNF32, CERS4,
ADHFE1, NUP58, NAA15, AP2S1, TRUB2, ZFP57, GNGT2, HMX1, WAC, DENND1A, GPC2, CLEC1A, SENP7, ABI2, KCNH8, NOC2L, PDPK1, FGF23, BIRC6, C19orf53, PTK6, NXPH1, PTPN20, CD163, C12orf57,
MRPS33, KCNA5, EZH1, IFT54, NFKBID, BMP10, PAK6, RALBP1, RAB44, PHKA1, PDE4B, INTU, ZBTB10, ARNT2, TYK2, ZFP1, MRPL50, SIM2, PRG3, RHOV, PPP1R1A, NEIL1, IRGC, GDF15, SLC1A4,
PALM3, MEOX2, SLAMF1, BCOR, MRPL21, AKT1S1, AGL, CFP, SF3B1, RPS6KA4, CFAP20DC, IFT172, CHMP1B, CNMD, MRPS18C, DONSON, GPX3, PLPP2, RXFP3, PPEF1, HPF1, GABRR1, CGGBP1, NCF4, KCNB1,
FCGR2B, NHLH1, TRIT1, ADGRA1, FARSB, DNAJC14, PCDH19, GRB2, CCER1, GALNTL5, TFPI2, TMEM252, TLL2, CTDSPL2, ARL10, PLAUR, PPM1N, KALRN, NT5C1B, PYCR2, SMNDC1, RPL21, DGUOK, GABPB1, PSKH1,
CSF2RA, PPP6C, CA3, SMYD3, JCAD, ZSCAN30, FANCC, C6orf163, CACNG4, APLNR, MSL1, ZDHHC17, LMLN, RPL10, GPR4, ADH4, IGSF1, AIPL1, SIGIRR, GK2, TREM2, OSCP1, TYRP1, IL1RN, ATP6AP1,
MKNK2, UBE2N, HSD17B6, SYNJ2BP, NPB, STYXL2, SMIM7, HNRNPAB, AZI2, LTK, IFI16, NUDCD2, MYOCD, RPS6KL1, XIAP, ARHGAP39, SSBP1, HJV, ABCB11, VARS1, BLM, FBLN2, GRM7, TMTC4, TMEM238,
DENND3, MTO1, DCC, RHOF, SRD5A1, CALCB, LRRC15, FAM120C, SSPN, XPNPEP1, BRD1, BOLL, MBOAT7, LMOD3, SEMA5B, RGS9, TRA2A, TACR1, RTF1, BICD2, COX17, CHMP2A, KIDINS220, URI1, CNEP1R1,
RBBP9, FBXO41, TMOD3, KCNK2, TOR2A, NCAPH2, LRP1B, RNASE9, SEC11A, TMCO1, STRN, VPS13C, LRRC42, FUT7, LMNA, FGFBP1, MYEF2, STARD4, ZFR2, KIF2C, TP53BP1, COG3, PRPF18, ZFYVE16, RASGEF1A,
ZHX1, FARSA, SCN3B, ANAPC7, BOK, NOPCHAP1, NOL6, RAB26, HTR1A, TLE1, SMARCA1, IHO1, SEC31A, CEP295, PTPRO, AARSD1, FAM76A, RGS17, CIB2, ARHGAP23, SEMA4B, ARMC8, KDM5A, PIK3R5, HOXC8,
TMEM179, VSTM2B, SMPD3, CCNA1, FAM171B, OPRM1, ANGPTL3, EFTUD2, METTL27, NFATC3, RNF166, ABI1, LPCAT1, KCTD16, ELFN1, PAM, CARTPT, INTS8, TAB1, CDH10, RPL27A, RPL5, WDR35, SAMD11, PTX3,
PHACTR1, VDR, MKRN3, LRTM2, STOX1, DBN1, EVA1A, CTNS, NCOA5, ORMDL1, LY86, SMURF2, DISC1, HNRNPUL2, PAMR1, PNMA5, NPTX2, CRYGD, SLC33A2, RHBDL2, ACP2, LENG9, EPGN, TNFRSF11A, KCNH6,
SLF2, FAT3, TMEM126A, LRRC63, PIGW, PRR3, DTWD2, TMEFF2, WDR6, SGSM2, SLC44A2
